Organism: Homo sapiens
Source: Harmonizome dataset Sanger Dependency Map Cancer Cell Line Proteomics
Set type: cell line
Association: gene-cell line associations by differential expression of genes across cell lines
Measurement: protein expression by mass spectrometry

Higher abundance (100):
PRTFDC1, SART1, MALSU1, CD59, MARK2, NUMB, ARHGEF6, CDCA2, MRPS23, ITGB4, JUNB, SRGAP2, NDUFAF2, GATC, BRIX1, MTFR1, OS9, VAPA, FAM120C, F3, ADAM1A, PPFIA1, TMOD3, JAG1, PDHX,
JADE2, COG2, SCUBE1, ERP44, LYRM7, USP9X, DLST, ZBTB40, CAT, PALM2AKAP2, ZBTB7A, MAPK14, HSPA2, RFX1, EFNB1, SNW1, HMOX2, NADK2, TFB1M, PDLIM2, EBNA1BP2, RIF1, TRMT1L, ITM2B, SFN,
DYNLL1P7, ASL, STOM, VPS37C, S100A2, LRRFIP2, PCSK1N, ITGA6, NDUFS6, MRPS22, SLN, SUCLA2, KRT5, MKI67, MRRF, ASTN1, RAB31, FOSL1, IGFBP6, MRPS18C, FUBP3, SAMD9, EMC10, SPAG7, NSMCE1,
TBC1D10B, NAT10, PAM16, RRS1, COL17A1, TFAP4, SLC29A1, DDR1, ANK2, ARMC1, ISCA2, P3H2, NEO1, CAPRIN1, CUX1, KTN1, TMC5, IK, FDFT1, RCN1, PLEKHG3, CSNK1A1, LDLR, LIMA1, KRT14

Lower abundance (99):
ABHD16A AGAP3 ALDH16A1 ALDH9A1 APRT ARF5 ARL3 ASH2L ATN1 ATP5IF1 BIN1 BLMH BPNT1 CENPU CEP104 CEP44 COA4 COMTD1 COPD2 CTSC CUL1 CYFIP1 E2F4 EEFSEC ERVK-5
FAAH FBLN2 FBXO11 FERMT2 HNRNPA1 IBA57 IDE IL17F INTS3 IPO4 IPO8 JAGN1 KIAA0040 KIAA1143 KSR1 MAP2K1 MAP3K7CL MAPRE3 MCAM ME2 MYO9B NAA20 NAE1 NAGK NNT
NPEPPS NT5DC1 NT5DC2 OAS2 OCRL OGFOD1 PDK1 PKLR POLR3F PPP1R1B PRKAG1 PRKDC PRR15 PRRC1 PTER PTPN23 QDPR QSOX1 RANGRF RASAL2 RECQL RER1 RHEB SCCPDH SGPL1
SLC4A2 SMARCA1 STRIP1 SUMO2 TACC3 TAOK3 TERF2 THOP1 TIGAR TMEM179B TMEM263 TNPO3 TOP2B TPRKB TRADD TRAPPC6B UBE2O UBE3A UFSP2 UNG VPS16 VPS26B YEATS4 ZCRB1

Gene list: A253
cell line derived from Head and Neck Carcinoma Tumour (Cell Model Passports, SIDM00796)
Link: https://cellmodelpassports.sanger.ac.uk/passports/SIDM00796
